Pathway: superpathway of leucine, valine, and isoleucine biosynthesis
Species: Saccharomyces cerevisiae
Database: YeastCyc, ConsensusPathDB

Genes (9):
ILV3, LEU1, LEU4, ILV2, ILV6, ILV5, BAT1, BAT2, LEU9
